microRNA set: RPP30
Species: Homo sapiens
Database: miEAA, NPInter mature

microRNAs (25):
hsa-miR-196b-3p, hsa-miR-96-5p, hsa-miR-106b-3p, hsa-miR-497-3p, hsa-miR-582-3p, hsa-miR-182-3p, hsa-miR-615-3p, hsa-miR-1271-3p, hsa-miR-28-3p, hsa-miR-374b-3p, hsa-miR-4262, hsa-miR-493-5p, hsa-miR-382-5p, hsa-miR-16-1-3p, hsa-miR-15b-5p, hsa-miR-374a-3p, hsa-miR-181b-3p, hsa-miR-29b-2-5p, hsa-miR-103a-2-5p, hsa-miR-410-3p, hsa-miR-195-3p, hsa-miR-758-3p, hsa-miR-324-3p, hsa-miR-5590-3p, hsa-miR-424-5p
